PD232544
Homo sapiens, Probes & Drugs

Targets (7):
- FBXO3 (F-box protein 3): biochemical pActivity 4.45
- RORC (RAR related orphan receptor C): biochemical pActivity 4.45
- ALDH1A1 (aldehyde dehydrogenase 1 family member A1): biochemical pActivity 5.5
- TGR: biochemical pActivity 4.35
- MAPT (microtubule associated protein tau): biochemical pActivity 4.45
- PF3D7_1443900: biochemical pActivity 5.47
- HSP90AA1 (heat shock protein 90 alpha family class A member 1): biochemical pActivity 5.54
